Organism: Pseudomonas aeruginosa PAO1
Source: Gene Ontology annotations
Aspect: biological process
Evidence codes: IBA biological aspect of ancestor; IEA electronic annotation

Genes annotated directly (6):
- aceK (bifunctional isocitrate dehydrogenase kinase/phosphatase): involved in, IEA
- epd (D-erythrose 4-phosphate dehydrogenase): involved in, IBA
- gap: involved in, IEA; IBA
- PA3001 (glyceraldehyde-3-phosphate dehydrogenase): involved in, IEA
- PA5439 (glucose-6-phosphate 1-dehydrogenase): involved in, IEA; IBA
- zwf (glucose-6-phosphate 1-dehydrogenase): involved in, IEA; IBA

Further genes annotated to more specific terms (10):
fbp, pckA, pgi, pgk, pgm, ppc, ppsA, sdaA, sdaB, tpiA

GO term: glucose metabolic process
The chemical reactions and pathways involving glucose, the aldohexose gluco-hexose. D-glucose is dextrorotatory and is sometimes known as dextrose; it is an important source of energy for living organisms and is found free as well as combined in homo- and hetero-oligosaccharides and polysaccharides.
Identifier: GO:0006006
Synonyms: cellular glucose metabolic process; glucose metabolism
Parent terms: is a hexose metabolic process
Child terms with annotated genes: glucose catabolic process (1); gluconeogenesis (9)
